# methimazole

Organism: Homo sapiens
Source: DSigDB
Evidence: text mining of abstracts

Genes named with it (18):
- TSHR (thyroid stimulating hormone receptor): PMID 25090772, 23926385, 19955260, 22286076, 21590351, 21811047
- IL6 (interleukin 6): PMID 22990640, 23921153, 20144635, 20550948, 20628263, 23984597
- CYGB (cytoglobin): PMID 21047134, 24647745, 21415250, 22966413, 24440618, 22382330
- INS (insulin): PMID 24904848, 20603341, 24396652, 19968812, 20847504, 22759245
- CD4 (CD4 molecule): PMID 23837283, 22632156, 20635587, 23661330, 22407903
- PRG4 (proteoglycan 4): PMID 22286076, 20403357, 20937676, 21851752, 22342233, 23032075
- FMO1 (flavin containing dimethylaniline monoxygenase 1): PMID 24440618, 20947616, 24821112, 23161341, 23623750, 22382330
- FMO3 (flavin containing dimethylaniline monoxygenase 3): PMID 22912456, 20947616, 24821112, 23623750, 22382330
- SLC7A1 (solute carrier family 7 member 1): PMID 20308726, 22891564, 20472414, 20833006, 23398355, 21172973
- GPX1 (glutathione peroxidase 1): PMID 21717403, 22891564, 20472414, 23737077, 20833006, 23398355
- CSF3 (colony stimulating factor 3): PMID 22297058, 20502766, 20502766, 24126400, 20439250, 22049174
- MPO (myeloperoxidase): PMID 22564261, 23154533, 21186204, 21481495, 22842504, 22768651
- ATM (ATM serine/threonine kinase): PMID 22332800, 23824415, 24662319, 25089127, 22049174, 20924158
- GGH (gamma-glutamyl hydrolase): PMID 23708947, 23728323, 19968812, 20599606, 22664656, 22441009
- SLC5A5 (solute carrier family 5 member 5): PMID 21461567, 21461567, 21308730, 22001309, 20608812, 22342233
- TG (thyroglobulin): PMID 21308730, 21422690, 22672871, 23657056, 22699773, 24279443
- TNF (tumor necrosis factor): PMID 22990640, 22303710, 22303710, 24946565, 24946565, 20550948
- TACR2 (tachykinin receptor 2): PMID 20855936, 20529371, 20924158, 22371259, 22570947
